terminal web assembly
Macaca mulatta, Gene Ontology annotations

The aggregation, arrangement and bonding together of a set of components to form a terminal web.

Identifier: GO:1902896
Synonyms: terminal web formation
Parent terms: is a cortical actin cytoskeleton organization; is a membraneless organelle assembly
Aspect: biological process
Evidence codes: IEA electronic annotation

Genes annotated directly (1):
- VIL1 (villin 1): involved in, IEA
